GO term: quorum sensing
Species: Pseudomonas aeruginosa PAO1
Database: Gene Ontology annotations
Description: The cell-cell signaling process in which single-celled organisms carry out coordinated responses by monitoring their own population density, and often also that of other microbes, by producing small, diffusible, signal molecules, detecting the concentration of these molecules, and triggering a signal transduction pathway when a certain threshold is reached. Quorum sensing can occur amongst microbial communities in the environment or within host organisms.
Identifier: GO:0009372
Synonyms: quorum sensing system
Parent terms: is a cell-cell signaling; is a detection of cell density
Child terms with annotated genes: host interaction involved in quorum sensing (1)
Aspect: biological process
Evidence codes: IDA direct assay; IMP mutant phenotype

Genes annotated directly (7):
- crc (catabolite repression control protein): involved in, IMP PMID:20626455
- hfq (RNA-binding protein Hfq): involved in, IMP PMID:16468994
- PA5174 (beta-ketoacyl synthase): involved in, IMP PMID:22753059
- ppx (exopolyphosphatase): involved in, IMP PMID:24275100
- qscR (quorum-sensing control repressor): involved in, IDA PMID:16390453
- rsaL (regulatory protein RsaL): involved in, IDA PMID:10094696
- rsmA (carbon storage regulator): involved in, IMP PMID:11673439

Further genes annotated to more specific terms (1):
- rhlI (acyl-homoserine-lactone synthase)
